# X-linked periventricular heterotopia

Organism: Homo sapiens
Source: Enrichr library Rare Diseases AutoRIF ARCHS4 Predictions
Set type: genes associated with a disease
Resource: https://amp.pharm.mssm.edu/geneshot/

Genes (200):
ACAP3, ADCY1, ADD1, ADGRB2, ADGRL1, AFDN, AFF4, AGAP1, AGAP3, ANK2, AP2B1, APBA2, APBB1, APC2, APLP1, APP, ARHGAP21, ARHGAP33, ARHGAP35, ARHGEF12, ARHGEF25, ARNT2, ASPNAT, ATCAY, ATN1,
ATP1A3, ATP9A, B3GAT1, B4GALNT4, BMPR2, BRSK1, BRSK2, BSN, CACNG7, CADM3, CADM4, CALM3, CAMSAP2, CDC42BPB, CDK5R1, CELF3, CELSR2, CELSR3, CEP170, CHD3, CHD4, CIC, CLASP2, CLIP2, CLIP3,
CLSTN3, CNTNAP1, CORO2B, CSNK1E, CTIF, CTNND2, DAB2IP, DBN1, DCHS1, DCLK1, DCLK2, DCTN1, DDX17, DIRAS1, DLG4, DNM1, DOCK3, DPYSL3, DPYSL4, DUSP8, DYNC1H1, DYNC1LI2, DYNLL2, ELAVL3, ENC1,
ENO2, EPB41L1, FAM131B, FAM168A, FAM168B, FAM171A2, FAM219A, FBXL19, GABBR1, GDI1, GNAO1, GNB1, GPRIN1, GSK3B, GTF2IP4, HECTD4, HIPK2, HTT, HUWE1, KALRN, KCNQ2, KIF1A, KIF1B, KIF3C, KIF5A,
KIF5C, KLC1, KLC2, L1CAM, LLGL1, LMTK3, MACF1, MAP1A, MAP2, MAP4, MAP4K4, MAPK8IP1, MAPK8IP3, MAPT, MCF2L, MEGF8, MLLT1, MPRIP, MTCL2, MTSS2, NACAD, NCAM1, NCS1, NDFIP1, NDRG4,
NEO1, NFASC, NISCH, NLGN2, NMNAT2, NRXN2, NSG2, NYAP1, PAFAH1B1, PALM, PDZD4, PHLDB1, PI4KA, PIP5K1C, PKD1, PLCG1, PLXNA1, PODXL2, PPFIA3, PPP2R5B, PPP3R1, PRR12, PRRC2A, PRRC2B, PTMS,
PTPRD, PTPRS, QKI, RAB6B, RBFOX2, RERE, RIMS3, RP3-403A15.5, RP5-1187M17.10, RUFY3, RUSC2, SBF1, SCAMP5, SCRN1, SEPTIN3, SGSM2, SHC3, SIN3B, SKI, SLC22A17, SMARCC2, SNAP91, SPAG9, SPTAN1, SPTBN1,
SPTBN2, SREBF2, SRRM2, STMN3, STXBP1, SV2A, SYNGAP1, SYT11, TAOK2, THRA, TMEM151B, TMEM59L, TMOD2, TNPO2, TRIO, TTYH3, USP22, WDFY3, WNK1, YLPM1, YWHAG, ZBTB18, ZC3H7B, ZFYVE9, ZMIZ1
